meiotic attachment of telomere to nuclear envelope
Sus scrofa, Gene Ontology annotations

The meiotic cell cycle process in which physical connections are formed between telomeric heterochromatin and the nuclear envelope, facilitating bouquet formation.

Identifier: GO:0070197
Parent terms: is a chromosome attachment to the nuclear envelope; is a meiotic cell cycle process; part of meiotic telomere tethering at nuclear periphery
Aspect: biological process
Evidence codes: IBA biological aspect of ancestor; IEA electronic annotation

Genes annotated directly (5):
- FBXO47 (F-box protein 47): involved in, IEA
- MAJIN (membrane anchored junction protein): involved in, IBA
- TERB1 (telomere repeat binding bouquet formation protein 1): involved in, IEA; IBA
- SUN1 (Sad1 and UNC84 domain containing 1): involved in, IEA
- TERB2 (telomere repeat binding bouquet formation protein 2): involved in, IBA; IEA
